# Intracranial Astrocytoma

Organism: Homo sapiens
Source: DisGeNET, curated associations
Class: Neoplastic Process

Associated genes (25):
- ACVR1 (activin A receptor type 1): score 0.30; CTD; 1 papers
- AR (androgen receptor): score 0.30; CTD; 1 papers
- BRAF (B-Raf proto-oncogene, serine/threonine kinase): score 0.30; CTD; 1 papers
- ESR1 (estrogen receptor 1): score 0.30; CTD; 1 papers
- ESR2 (estrogen receptor 2): score 0.30; CTD; 1 papers
- FGFR1 (fibroblast growth factor receptor 1): score 0.30; CTD; 1 papers
- HGF (hepatocyte growth factor): score 0.30; CTD; 1 papers
- HIF1A (hypoxia inducible factor 1 subunit alpha): score 0.30; CTD; 1 papers
- KRAS (KRas proto-oncogene, GTPase): score 0.30; CTD; 1 papers
- MET (MET proto-oncogene, receptor tyrosine kinase): score 0.30; CTD; 1 papers
- MMP3 (matrix metallopeptidase 3): score 0.30; CTD; 1 papers
- MMP9 (matrix metallopeptidase 9): score 0.30; CTD; 1 papers
- NF1 (neurofibromin 1): score 0.30; CTD; 2 papers
- NOTCH1 (notch receptor 1): score 0.30; CTD; 1 papers
- NOTCH2 (notch receptor 2): score 0.30; CTD; 1 papers
- NTRK2 (neurotrophic receptor tyrosine kinase 2): score 0.30; CTD; 1 papers
- PTPN11 (protein tyrosine phosphatase non-receptor type 11): score 0.30; CTD; 1 papers
- NCOA3 (nuclear receptor coactivator 3): score 0.30; CTD; 1 papers
- LATS1 (large tumor suppressor kinase 1): score 0.30; CTD; 1 papers
- NDRG1 (N-myc downstream regulated 1): score 0.30; CTD; 1 papers
- DLL3 (delta like canonical Notch ligand 3): score 0.30; CTD; 1 papers
- HEY1 (hes related family bHLH transcription factor with YRPW motif 1): score 0.30; CTD; 1 papers
- HEY2 (hes related family bHLH transcription factor with YRPW motif 2): score 0.30; CTD; 1 papers
- LATS2 (large tumor suppressor kinase 2): score 0.30; CTD; 1 papers
- KIAA1549 (KIAA1549): score 0.30; CTD; 1 papers

UMLS: C0750936
